Stuttering
Homo sapiens, DisGeNET, all sources

UMLS: C0038506
Class: Mental or Behavioral Dysfunction

Score 0.3 or more (1):
CNTNAP2

Score 0.1 to 0.3 (4):
AP4E1, CHD3, MAPT, SCYL1

Score below 0.1, mostly text-mined (29):
- NAGPA (N-acetylglucosamine-1-phosphodiester alpha-N-acetylglucosaminidase)
- GNPTAB (N-acetylglucosamine-1-phosphate transferase subunits alpha and beta)
- DRD2 (dopamine receptor D2)
- FOXP2 (forkhead box P2)
- SOCS6 (suppressor of cytokine signaling 6)
- GNPTG (N-acetylglucosamine-1-phosphate transferase subunit gamma)
- JAG1 (jagged canonical Notch ligand 1)
- CSF2 (colony stimulating factor 2)
- DLD (dihydrolipoamide dehydrogenase)
- DPAGT1 (dolichyl-phosphate N-acetylglucosaminephosphotransferase 1)
- DRD1 (dopamine receptor D1)
- ELK3 (ETS transcription factor ELK3)
- GPER1 (G protein-coupled estrogen receptor 1)
- GRIN2B (glutamate ionotropic receptor NMDA type subunit 2B)
- LAMC2 (laminin subunit gamma 2)
- LRP2 (LDL receptor related protein 2)
- NEFH (neurofilament heavy chain)
- SLC26A4 (solute carrier family 26 member 4)
- POMC (proopiomelanocortin)
- PTGDS (prostaglandin D2 synthase)
- RHCE (Rh blood group CcEe antigens)
- SHBG (sex hormone binding globulin)
- SLC6A3 (solute carrier family 6 member 3)
- SOCS3 (suppressor of cytokine signaling 3)
- INA (internexin neuronal intermediate filament protein alpha)
- PCSK7 (proprotein convertase subtilisin/kexin type 7)
- MCF2L (MCF.2 cell line derived transforming sequence like)
- PART1 (prostate androgen-regulated transcript 1)
- EBPL (EBP like)
